Organism: Mus musculus
Source: Enrichr library SILAC Phosphoproteomics
Set type: proteins whose phosphorylation changes after a perturbation
Resource: http://amp.pharm.mssm.edu/lib/keacommandline.jsp

Genes (90):
Hacd3, Hsp90aa1, Map3k2, Acly, Eef1d, Cdk18, Cdk13, Aak1, Clta, Ubl7, Ccne1, Pkn2, Atxn2l, Gigyf2, Ap2a1, Bmp2k, Pold3, Cdk2, Ivns1abp, Mapk1, Ubr4, Hnrnph2, Mapk3, Tcp1, Csnk2b,
Rbm39, Aff4, Jun, Zc3h18, Hsph1, Dyrk1a, Pak4, Anapc1, Cdk4, Ccnk, Prkab2, Hck, Bckdk, Eif3c, Prkcd, Cltc, Rpl4, Mapk14, Gsk3b, Lyn, Prkar1a, Cdk12, Mnat1, Stk3, Eef1b2,
Prkca, Dock2, Stk10, Raver1, Larp1, KIAA0528, Rplp2, Trim28, CDC2, Stk4, Gsk3a, Cdk17, Arhgef7, Cad, Sec61b, Eif2b5, Dpf2, Rplp1, Arhgef2, Tank, Cdk16, Uvrag, Rps6, Myo9b, Prkaa1,
Chek1, Whr1, Canx, Map3k20, Pdxk, Tk1, Prkab1, Mapk8, Camk2d, Melk, Ikbke, Cdk7, Gnl3, Dync1li1, Ripk2

Set: up HS+LS 10min LPS vs ctrl RAW264.7 macrophage (Mouse) [20222745]
Study: PMID:20222745
